transferase activity, transferring alkyl or aryl (other than methyl) groups
Rattus norvegicus, Gene Ontology annotations

Catalysis of the transfer of an alkyl or aryl (but not methyl) group from one compound (donor) to another (acceptor).

Identifier: GO:0016765
Synonyms: transferase activity, transferring alkyl or aryl groups, other than methyl groups
Parent terms: is a transferase activity
Child terms with annotated genes: glutathione transferase activity (37); hydroxymethylbilane synthase activity (1); methionine adenosyltransferase activity (3); prenyltransferase activity (16); spermidine synthase activity (2); alkylglycerone-phosphate synthase activity (1); corrinoid adenosyltransferase activity (1); tRNA-uridine aminocarboxypropyltransferase activity (2); spermine synthase activity (2); deoxyhypusine synthase activity (1); N-acylneuraminate-9-phosphate synthase activity (1); tRNA dimethylallyltransferase activity (1); 2-(3-amino-3-carboxypropyl)histidine synthase activity (3); tRNA 4-demethylwyosine alpha-amino-alpha-carboxypropyltransferase activity (1); rRNA small subunit aminocarboxypropyltransferase activity (1)
Aspect: molecular function
Evidence codes: IDA direct assay; IEA electronic annotation; ISO sequence orthology

Genes annotated directly (3):
- Mmab (metabolism of cobalamin associated B): enables, ISO
- Sec14l2 (SEC14-like lipid binding 2): enables, IDA PMID:11226224
- Mmachc (metabolism of cobalamin associated C): enables, ISO

Genes annotated directly: enables, IEA (7):
Coq2, Cox10, Dhdds, Fdft1, Fdps, Nus1, Ubiad1

Further genes annotated to more specific terms (65):
- Gstm5 (glutathione S-transferase, mu 5)
- Mgst1 (microsomal glutathione S-transferase 1)
- Pggt1b (protein geranylgeranyltransferase type I subunit beta)
- Hpgds (hematopoietic prostaglandin D synthase)
- ENSRNOG00000069867
- Rabggtb (Rab geranylgeranyltransferase subunit beta)
- Mgst3 (microsomal glutathione S-transferase 3)
- Mat2a (methionine adenosyltransferase 2A)
- Gstt1 (glutathione S-transferase theta 1)
- Gstz1 (glutathione S-transferase zeta 1)
- AC097845.1
- Mgst2 (microsomal glutathione S-transferase 2)
- Dtwd2 (DTW motif tRNA-uridine aminocarboxypropyltransferase 2)
- Gsto1 (glutathione S-transferase omega 1)
- Fntb (farnesyltransferase, CAAX box, subunit beta)
- Pdss2 (decaprenyl diphosphate synthase subunit 2)
- Tyw2 (tRNA wybutosine-synthesizing protein 2)
- Dhps (deoxyhypusine synthase)
- Mat2al1 (methionine adenosyltransferase 2A like 1)
- Gstm4 (glutathione S-transferase mu 4)
- Gsta3 (glutathione S-transferase alpha 3)
- Gsta6 (glutathione S-transferase alpha 6)
- Gstm2 (glutathione S-transferase mu 2)
- Hmbs (hydroxymethylbilane synthase)
- Gstp3 (glutathione S-transferase pi 3)
- Mat1a (methionine adenosyltransferase 1A)
- Lancl1 (LanC like glutathione S-transferase 1)
- Gsta1 (glutathione S-transferase alpha 1)
- Smsl1 (spermine synthase like 1)
- Gstm7 (glutathione S-transferase, mu 7)
- LOC120101528 (spermidine synthase-like)
- Alox5ap (arachidonate 5-lipoxygenase activating protein)
- Atp6v0b (ATPase H+ transporting V0 subunit B)
- Tsr3 (TSR3 ribosome maturation factor)
- Trit1 (tRNA isopentenyltransferase 1)
- Sms (spermine synthase)
- Gstt2 (glutathione S-transferase theta 2)
- Gstm6 (glutathione S-transferase, mu 6)
- Srm (spermidine synthase)
- Gstm3 (glutathione S-transferase mu 3)
- Mgst3l1 (microsomal glutathione S-transferase 3 like 1)
- Gsta5 (glutathione S-transferase alpha 5)
- Gstt4 (glutathione S-transferase, theta 4)
- Ptar1 (protein prenyltransferase alpha subunit repeat containing 1)
- Ptges (prostaglandin E synthase)
- Dph2 (diphthamide biosynthesis 2)
- Gsta4l1 (glutathione S-transferase, alpha 4 like 1)
- Rabggta (Rab geranylgeranyltransferase subunit alpha)
- Gstm1 (glutathione S-transferase mu 1)
- Gstk1 (glutathione S-transferase kappa 1)
- Gsta3l1 (glutathione S-transferase alpha 3 like 1)
- Ggps1 (geranylgeranyl diphosphate synthase 1)
- Gsto2 (glutathione S-transferase omega 2)
- Fnta (farnesyltransferase, CAAX box, subunit alpha)
- Dtwd1 (DTW motif tRNA-uridine aminocarboxypropyltransferase 1)
- Nans (N-acetylneuraminate synthase)
- Ltc4s (leukotriene C4 synthase)
- Dph1 (diphthamide biosynthesis 1)
- Gsta4 (glutathione S-transferase alpha 4)
- Gsta2 (glutathione S-transferase alpha 2)
- Gstm5l (glutathione S-transferase, mu 5-like)
- Gstt3 (glutathione S-transferase, theta 3)
- Pdss1 (decaprenyl diphosphate synthase subunit 1)
- Gstp1 (glutathione S-transferase pi 1)
- Agps (alkylglycerone phosphate synthase)
